Kinase: AURKA (aurora kinase A)
Organism: Homo sapiens
Source: KEA3, HIPPIE library
Content: binding partners from HIPPIE

Interacting proteins (379):
HSP90AA1, USP47, KLRG2, CEP192, PTPN5, COPRS, BCL2L11, GTF3C2, NEDD9, ANGPTL4, MYT1, PTPN23, CCNE2, CSN2, AURKA, IKBKB, IARS1, TCERG1, SOX3, RPS6, NUF2, TFAP2B, HIF1A, MTMR4, GADD45A,
BRAF, HNRNPA1, HEATR5B, PSMB7, CTPS1, CHUK, SRPK1, EPS15, CDC16, BEX2, PPP6R3, MYT1L, RPIA, RPS27, CDC37, DLGAP5, FOXP1, HSPA2, DDB1, MRPL16, HMMR, ATRX, MAPRE1, RELA, HSPA8,
SIRT7, USP9X, NF2, CALCOCO1, HARS2, CORO2A, NCOR2, UBA1, IKBKG, TUBB4B, MRPL24, PLK1, LIG1, PLEKHA7, NONO, IGF2BP3, MRPS35, CNOT7, RPS14, PPP2CB, MYCL, TFAP2A, SCYL1, MAP2K1, CEP55,
HDAC6, PAX4, DYRK3, CELA2B, HDAC2, VHL, TBX10, TARS1, SRP9, CEP131, SIN3B, MTMR3, OSBPL3, SEPTIN9, CDH13, GIT1, UBE2I, PPP1CB, STAT2, PPP6C, REST, UBB, CBX3, TLK1, JTB,
EEF2K, BTK, FANCA, APP, JUN, PSMC3IP, DNAAF8, STK11, TEAD2, ZNF510, PPP1CA, NUCLEOLIN, CDC20, CCND2, PSRC1, AURKB, MBD3, PUM2, RPS4X, CHMP5, TSC1, MYC, TUBG1, ZNF189, ARFGAP1,
TAF9, PLK3, PDCD6, CUL3, INCENP, USP2, LRPPRC, ILF3, EEF1A1, BTRC, MAP2K3, CTNND1, FEZ1, FBP2, GSK3B, TBC1D2, S100A14, XPA, SYNRG, KLF4, LYZ, PRKACA, AURKAIP1, GMNN, DAB2,
HSPD1, HNRNPA2B1, SETD2, TACC3, EFTUD2, TP73, EPSTI1, RPL23, ELOF1, SKP1, SCGB3A1, SORL1, CNTROB, MYCN, NIN, HNRNPU, KHDRBS2, RPS3, LEF1, BLID, PML, OTUB1, PTTG1, CYLC2, GAPVD1,
EGFR, TRIM28, DDX5, ZMYM1, SNX9, TSTD2, XPO1, STK3, RPL27, USP21, TRRAP, PPP6R2, YY1, EPS15L1, NME1, FTH1, ASPM, RPS5, BUB1B, UBE2N, EEF2, CDK1, TCEAL4, HNRNPD, SPAG5,
FUS, GTF3C4, ITPKC, PARD6A, MED16, RPS3A, SOD2, MDM2, SNX18, CDK2, TACC1, BCL2L1, NEDD8, KIRREL2, MRPL28, SREBF2, PRRC2C, OTUD7B, ANAPC2, NPM1, DKK3, PSMA1, BAAT, EPHA2, PDLIM2,
IRS4, YBX1, PPP1CC, SEC61B, SRPK2, RRM2, THRSP, ERBB2, WDR62, BRCA1, EEF1A2, SOX30, SUMO1, SMC2, EZR, WDR35, ARPC2, REL, RPS16, RPLP0, DHX9, EGLN3, CHFR, TCF3, RASSF1,
LARP1, MTA3, CALU, FZR1, RASA1, TLK2, MED26, HSPA5, KLHL18, ASCC1, PASK, NFKBIA, PRKCSH, AKT1, SFRP4, RPL11, RPL22, NFXL1, DDX17, TTC4, FBXO30, POU4F3, CNOT8, TNRC6C, BIRC5,
KIF2C, NAT2, RPS19, IFI16, PAK5, PDGFRA, UBTF, DCAF7, CCNB1, RPS10, TGFB1, RPLP2, NFKB1, MATR3, LIMD1, HNRNPF, CCNE1, NANS, TP53, KLK5, MAPRE2, EPRS1, TUBA1C, MECR, RANBP3,
ZKSCAN2, CTCFL, MTMR7, UBE2L3, STX17, SOX18, PSMA6, FBN2, RPL38, ACOT8, ZFHX3, LARP7, PSMB5, RPS11, NDC80, HSPA9, WIF1, RPL12, PSMA5, LATS2, IGFBP3, BARD1, UQCC2, SH3GL1, MFAP4,
FBXW7, SSRP1, SEC61G, RIC3, ATAD3B, RIOK1, MRPS22, FABP5, ARPC1B, RAB10, CDK8, MAPRE3, DICER1, SCML2, LYPD3, HNRNPK, HSP90AB1, DACH1, IGF2BP1, CCNB2, OSBPL6, FTL, TPX2, TCEAL2, CSNK2A1,
PCMT1, ARHGEF7, FAM131B, TARBP2, WAPL, ERRFI1, PEAK1, PPP3R2, SNW1, RPL30, NKX1-1, HEMGN, ILF2, SOX4, CDKN1B, CNOT12, PTPRD, CNOT2, KIF16B, MAPK3, FOXF1, AATF, CKAP5, CTNNB1, MAP3K5,
MAPK6, CEP128, ANP32B, BORA
